GO term: SMN complex
Species: Schizosaccharomyces pombe
Database: Gene Ontology annotations
Description: A protein complex that contains the survival motor neuron (SMN) protein and at least eight additional integral components, including the Gemin2-8 and Unrip proteins; the complex is found in the cytoplasm and in nuclear Gems, and is involved in spliceosomal snRNP assembly in the cytoplasm and in pre-mRNA splicing in the nucleus.
Identifier: GO:0032797
Synonyms: SMN core complex; survival motor neuron complex
Parent terms: is a Sm-like protein family complex; part of SMN-Sm protein complex
Aspect: cellular component
Evidence codes: IBA biological aspect of ancestor; IDA direct assay; IPI physical interaction

Genes annotated directly (6):
- gem6 (SMN complex subunit Gem6): part of, IDA PMID:33754639; IPI PMID:33754639
- yip11 (SMN complex subunit Yip11/Gem2): part of, IDA PMID:33754639; IPI PMID:33754639; IBA
- gem7 (protein Gem7): part of, IDA PMID:33754639; IPI PMID:33754639
- smn1 (SMN complex subunit Smn1/Gem1): part of, IDA PMID:33754639; IPI PMID:33754639
- yip12 (SMN complex subunit Yip12/Gem2): part of, IBA
- gem8 (protein gem8): part of, IDA PMID:33754639; IPI PMID:33754639; IBA
